microRNA set: MIR3654
Species: Homo sapiens
Database: miEAA, NPInter mature

microRNAs (44):
hsa-miR-10a-3p, hsa-miR-10b-3p, hsa-miR-125a-3p, hsa-miR-125b-5p, hsa-miR-146a-3p, hsa-miR-146b-5p, hsa-miR-15b-5p, hsa-miR-16-1-3p, hsa-miR-185-3p, hsa-miR-195-3p, hsa-miR-199a-5p, hsa-miR-199b-5p, hsa-miR-204-3p, hsa-miR-211-3p, hsa-miR-212-5p, hsa-miR-216a-3p, hsa-miR-224-5p, hsa-miR-27b-3p, hsa-miR-31-5p, hsa-miR-3139, hsa-miR-3184-3p, hsa-miR-338-3p, hsa-miR-342-3p, hsa-miR-34a-3p, hsa-miR-34c-5p,
hsa-miR-362-5p, hsa-miR-369-3p, hsa-miR-424-5p, hsa-miR-4306, hsa-miR-4319, hsa-miR-449a, hsa-miR-449b-3p, hsa-miR-4644, hsa-miR-497-3p, hsa-miR-500b-5p, hsa-miR-503-3p, hsa-miR-551a, hsa-miR-551b-5p, hsa-miR-665, hsa-miR-668-3p, hsa-miR-7153-5p, hsa-miR-876-5p, hsa-miR-877-3p, hsa-miR-892c-3p
